# D425

Organism: Homo sapiens
Source: Enrichr library DepMap CRISPR GeneDependency CellLines 2023
Set type: genes whose CRISPR knockout reduces the fitness of a cancer cell line
Resource: https://depmap.org/

Genes (380):
ABHD15, ACTR3C, ADSS2, AGPAT1, AHCYL1, AIFM1, AKIRIN1, AKR1B15, AMY2A, ANKRD17, AP1G1, AP1M1, AQP12B, AQP2, AQP7, ARF6, ARID4B, ARL4D, ARPP19, ATP5MC1, ATP5MC2, ATP5MGL, ATP5PO, ATP6V0A2, B3GAT3,
BCL9, BET1, BMPR1A, BRD1, BTAF1, C17orf58, C1orf122, CACYBP, CAD, CAMLG, CBLL1, CCDC43, CCNC, CCND3, CDC25B, CDC42SE1, CDK6, CDK8, CDKAL1, CEP131, CEP170, CNOT2, CNOT7, COBLL1, COG2,
COG4, COG5, COG6, COG7, COX11, COX15, COX6C, COXFA4, CPD, CPT2, CRYGD, CTAGE9, CTXN1, CUL2, DCAKD, DEFB129, DENND2D, DENND4A, DHODH, DLGAP5, DNAJC19, DNLZ, DPY30, DRG1, DTD1,
DUSP22, DYRK1A, E2F1, E2F3, ECHDC2, EED, EEFSEC, EHMT2, EIF4H, ENC1, ENO1, ENPP7, EP300, EPC2, ERAL1, EXOC4, EXOC8, EXT2, EZH2, FBLIM1, FBXL6, FBXO3, FGFR1OP2, FURIN, GAB2,
GATAD2A, GET1, GET4, GLIPR1L1, GLRX5, GOLGA6B, GPI, GPX2, GTF2I, H1-2, H2AC7, H2AC8, H3C4, H4C1, HEMK2, HIKESHI, HK2, HLA-B, HLA-C, HNRNPA1, HNRNPA2B1, HS1BP3, HSBP1, HUS1, ICAM5,
IER3IP1, IFRD2, IGF1R, IGFALS, INTS10, INTS14, INTS15, IPPK, IRS1, ITGA4, ITM2B, JTB, KCNG1, KCNH6, KCTD10, KDM5A, KDSR, KEAP1, KIAA2013, KIF14, KLF7, KLHL11, KMT2D, KNTC1, KRABD5,
KRTAP19-6, KRTAP4-3, LAMTOR4, LCN10, LIG1, LIMD2, LIN28B, LLPH, LRP1, LRP8, LRRC37A3, LTF, LUC7L2, LYPD2, MAIP1, MANF, MAP3K11, MAPK1IP1L, MAPKAP1, MARCHF5, MAST2, MCIDAS, MCMBP, MED10, MED19,
MED7, METTL1, MICOS10, MIMS1, MIX23, MKRN1, MMGT1, MRPL12, MRPS35, MSI1, MSI2, MTCH1, MTIF2, MTRF1L, MTRFR, MXRA7, MYBL2, MYBPHL, MYG1, MZF1, MZT2A, NASP, NDE1, NDUFA5, NDUFA9,
NEUROD1, NFATC2IP, NFE2L3, NIPBL, NOAZFP, NPB, NPM3, NR2C2, NR2C2AP, NUP188, NUTM2A, NXT1, OCLN, OGA, OR4K1, OSM, OTUD5, PABIR1, PAGR1, PAQR5, PARD3, PARS2, PCM1, PDCD6IP, PDZD7,
PEDS1, PEF1, PFAS, PHF12, PI4KB, PIGM, PIGY, PIK3CD, PIK3R2, PIM3, PLEKHM1, PLG, PMVK, POGZ, PPP6R3, PPTC7, PRDX6, PSPC1, PSTK, PTAR1, PTBP1, PTTG1, PYM1, QRICH1, RAB13,
RAB6A, RABIF, RALA, RANBP1, RAPGEFL1, RASA4, RAX2, RBIS, RBM33, RBSN, RCC1L, RDM1, RGP1, RHBDF1, RHOF, RING1, RNF168, RNF40, RPIA, RRAGA, RRP36, RSRC2, RTTN, SAFB, SCAF1,
SCAF4, SCARF1, SCNM1, SCYL1, SEC62, SEMA6B, SEPHS2, SEPSECS, SEPTIN9, SIRT5, SIVA1, SLC10A7, SLC25A41, SLC25A5, SLC2A1, SLC33A1, SLC38A10, SLC44A3, SLC4A7, SLX9, SMARCA4, SMIM11, SMIM3, SOWAHC, SOX10,
SP2, SPICE1, SSBP3, SSX5, STAG2, STRIP1, SULT1A1, SYNPO2L, TACC3, TAF13, TAF5L, TAF6L, TAFAZZIN, TASP1, TBC1D10C, TBC1D28, TCERG1, TCF3, TEDC1, TEDC2, TEN1, TFPT, THOC6, TLCD1, TM9SF2,
TMED7, TMEM230, TMEM41B, TMSB10, TNFRSF8, TOX4, TRIM61, TRMT61A, TRNAU1AP, TROAP, TSC22D2, TTC22, TUBE1, TUFM, TULP2, TWF1, UBE2S, UBE2V1, UBE2Z, UBE3D, UBE4B, UBFD1, UBR5, UCHL5, UCK1,
UMPS, UNC50, USE1, USF1, USP17L13, VAPA, VCF2, VEZT, VPS16, VPS45, VPS4A, VPS54, VTI1B, XRCC2, XYLT2, YEATS2, YIPF2, YJEFN3, YTHDF2, ZBTB7A, ZDHHC18, ZFC3H1, ZFP57, ZMYND8, ZNF143,
ZNF217, ZNF532, ZNF536, ZNF689, ZW10
